digestion
Macaca mulatta, Gene Ontology annotations

The whole of the physical, chemical, and biochemical processes carried out by multicellular organisms to break down ingested nutrients into components that may be easily absorbed and directed into metabolism.

Identifier: GO:0007586
Parent terms: is a multicellular organismal process
Child terms with annotated genes: digestive system process (47); lipid digestion (7); polysaccharide digestion (3)
Aspect: biological process
Evidence codes: IBA biological aspect of ancestor; IEA electronic annotation

Genes annotated directly (1):
- CCK (cholecystokinin): involved in, IEA; IBA

Genes annotated directly: involved in, IEA (7):
- CLPS (colipase)
- CYP39A1 (cytochrome P450 family 39 subfamily A member 1)
- DAO (D-amino acid oxidase)
- A0A5F7ZY49
- UCN2 (urocortin 2)
- CLPSL1 (colipase like 1)
- AKR1D1 (aldo-keto reductase family 1 member D1)

Further genes annotated to more specific terms (52):
ASAH2, CD36, CEL, CHIA, CHIT1, CHRM1, CHRM3, CHRM5, CRACD, ENPP7, F11R, FABP2, FOLH1, HEPH, HRH2, HSPB1, HTR4, IL10RA, IL17A, INAVA, KCNQ1, LDLR, LEP, LOC703284, MDK,
MUC13, MUC4, NEUROG1, NOD2, NPC1, NPC1L1, NPPC, NPR2, PLS1, RBP4, SLC26A7, SLC35G1, SLC4A9, SLC52A3, SOX9, STRAP, TFF1, TFF2, TFF3, TIFAB, TJP2, TLR4, TLR9, TMEM237, UGCG,
VIL1, VSIG1
